Organism: Xenopus laevis
Source: Xenbase phenotype annotations

Genes whose perturbation gives this phenotype (2):
- bmpr1b.S (bone morphogenetic protein receptor type 1B S homeolog): morpholino injection PMID:26780949
- bmpr1b.L (bone morphogenetic protein receptor type 1B L homeolog): morpholino injection PMID:26780949

Phenotype: abnormal branchial arch morphology
Any unspecified morphological anomaly of the branchial arch, such as, for example, abnormal shape or colour.
Identifier: XPO:0102204
Synonyms: abnormal morphology of branchial arch
